Organism: Homo sapiens
Source: Harmonizome dataset Pathway Commons Protein-Protein Interactions
Set type: interacting protein
Association: protein-protein associations from low-throughput or high-throughput protein-protein interaction data
Measurement: association by data aggregation

Genes (743):
ABHD10, ABR, ACADVL, ACAP2, ACOT11, ACTG1, ACTN1, ACTN4, ADAM10, ADRM1, AGK, AHCY, AHNAK, AHSG, AIDA, AIFM1, AKT1S1, ALDOA, ALYREF, ANKRD11, ANXA1, ANXA11, ANXA2, ANXA3, ANXA4,
ANXA6, ANXA7, ANXA9, AP1G1, AP1M2, AP2A1, AP2B1, AP3D1, APMAP, APP, ARAP1, ARCN1, ARF1, ARF3, ARF4, ARHGAP35, ARHGAP8, ARHGEF10L, ARL1, ARL2, ARL6IP1, ARL8A, ASAH1, ASB9, ASPSCR1,
ASS1, ATF2, ATG5, ATG7, ATM, ATP1A1, ATP2A2, ATP2A3, ATP5F1B, ATP5PO, ATP6V0C, ATP6V0D1, ATP6V1A, ATP6V1B2, ATP6V1C1, ATP6V1C2, ATP6V1D, ATP6V1E1, ATP6V1G1, ATP6V1H, BAG3, BASP1, BAZ1A, BAZ1B, BCAP29,
BCAP31, BCCIP, BET1, BIN1, BLOC1S5, BLOC1S6, BSG, BTF3, C11orf68, C1QBP, CAB39, CACYBP, CADPS2, CALM1, CALR, CALU, CANX, CAP1, CAPRIN1, CASK, CCDC50, CCND1, CCT2, CCT3, CCT4,
CCT5, CD44, CDC42, CDC42BPB, CDC5L, CDIPT, CDK1, CDK2, CDK4, CDK5, CENPV, CEP43, CFL1, CHD3, CHD4, CHMP1A, CHMP1B, CHMP2A, CHMP5, CHP1, CISD2, CKAP5, CLIC1, CLTA, CLTC,
CLU, CMBL, CNN2, CNPY3, COG3, COG4, COL10A1, COL2A1, COLGALT1, COMMD3, COPB1, COPB2, COPE, COPG1, COPZ1, CPNE1, CPNE3, CPS1, CS, CSNK1A1, CSNK2A2, CTNNB1, CTNND1, CTSD, CTTN,
CYC1, CYCS, DCTN2, DCTN3, DDOST, DDX25, DDX39A, DDX39B, DDX5, DES, DGKK, DGKQ, DHX15, DIAPH1, DIDO1, DLD, DNM2, DNMBP, DOCK1, DOCK5, DOCK6, DST, DUSP3, DYNC1H1, DYNC1I2,
DYNC1LI2, ECSIT, EDC4, EED, EEF1B2, EEF1D, EEF2, EHD1, EHD4, EIF2B1, EIF2B2, EIF2B3, EIF2B4, EIF2B5, EIF2D, EIF2S2, EIF4A1, EIF4A3, EIF4G1, EIF5A, ELAVL1, ELMO3, ENO1, EPB41L2, EPHA2,
EPS8, EPS8L2, EPS8L3, ERGIC1, ERGIC3, ERLIN1, ERLIN2, ERO1A, ERP29, EXOC1, EXOC2, EXOC3, EXOC4, EXOC5, EXOC6, EXOC7, EXOC8, FASN, FDFT1, FGD4, FH, FKBP10, FLNB, FLOT1, FNBP1L,
FRMPD3, FSCN1, FUBP1, FUS, GAA, GANAB, GAPDH, GBF1, GDI2, GIGYF2, GLB1, GLS, GLUD2, GLYR1, GNA11, GNAI1, GNAI2, GNAI3, GNAS, GNB1, GNB2, GOLIM4, GOLPH3, GOPC, GOSR1,
GOSR2, GOT2, GPI, GPRC5A, GRB2, GRIPAP1, GRPEL1, GSK3B, GSTP1, H2AX, H4C6, HADHA, HADHB, HARS1, HBA2, HCFC1, HDAC1, HEXA, HGS, HIBCH, HK1, HLA-C, HMGCS1, HNF4A, HNRNPA1,
HNRNPA2B1, HNRNPAB, HNRNPC, HNRNPD, HNRNPDL, HNRNPH1, HNRNPH3, HNRNPR, HNRNPU, HOOK1, HSD17B10, HSP90AA1, HSP90AB1, HSP90B1, HSPA1B, HSPA1L, HSPA9, HSPB1, HSPD1, HSPE1, HSPH1, HTT, HYOU1, IFNGR2, ILF2,
ILKAP, IMMT, IPCEF1, IQGAP1, IQGAP2, IQGAP3, ISG15, IST1, ITGA2, ITGB1, ITGB4, ITGB5, JAK1, KDR, KIF1A, KIF20B, KIF2A, KIF4A, KIF5B, KIFC1, KLC1, KLC2, KLC4, KRT18, KRT32,
KRT7, KRT8, LAMC3, LAMP1, LDHA, LDHB, LGALS3BP, LGMN, LGR5, LIN7C, LMNA, LMO7, LRCH4, LRP10, MAD2L1, MAP2K3, MAP2K4, MAPK1, MAPK14, MAPK3, MAPK7, MAPK8, MAPK8IP3, MAPKAPK3, MAPRE1,
MARCKS, MARK2, MATR3, MCM2, MCM3, MDH2, MOSPD2, MSI2, MSN, MTOR, MVP, MYDGF, MYH9, MYL6, MYO7B, MYOF, NACA, NACA4P, NAPG, NAXE, NCAPG, NDRG1, NIBAN2, NME1, NME2P1,
NONO, NRAS, NRBP1, NRF1, NSF, NSMCE3, NUDC, NUP50, OAT, OSBP, OSBP2, OSBPL10, P3H1, P4HA2, P4HB, PA2G4, PABPC1, PARK7, PARP1, PC, PCBP1, PCBP2, PCNA, PDCD4, PDCD6,
PDCD6IP, PDIA3, PDIA4, PDIA6, PDS5A, PDS5B, PEF1, PFN1, PGAM1, PGAM5, PGK1, PHB1, PHB2, PHGDH, PIK3C2B, PIK3R1, PIN1, PITPNA, PITPNB, PKM, PKN2, PLA2G4A, PLA2G4B, PLEC, PLEK2,
PLEKHA2, PLEKHA5, PLEKHA7, PLEKHF2, PLEKHG3, PLEKHH1, PLIN3, PLOD1, PLS1, POFUT1, PPIA, PPIB, PPIF, PPM1A, PPP1CA, PPP1CB, PPP1R7, PPP1R9B, PPP2CA, PPP2R1B, PPP2R2A, PPP2R5E, PPP4R3A, PPP5C, PPT2,
PRAF2, PRDX1, PRDX2, PRDX3, PRDX4, PRDX5, PRDX6, PRKAB1, PRKAG1, PRKAR2A, PRKCD, PRKCSH, PRKDC, PSEN1, PSMB3, PSMB4, PSMD2, PTGES2, PTK2, PTMS, PTP4A1, PTPN1, PUM1, RAB10, RAB11A,
RAB11B, RAB13, RAB14, RAB17, RAB18, RAB19, RAB1A, RAB21, RAB23, RAB2A, RAB2B, RAB33B, RAB35, RAB3GAP1, RAB43, RAB5A, RAB5B, RAB5C, RAB6A, RAB7A, RAB8A, RAB9A, RABAC1, RABEP1, RABL3,
RABL6, RAC1, RACGAP1, RACK1, RALA, RALB, RAN, RANBP1, RANBP17, RANGAP1, RAP1A, RAP1GDS1, RAP2B, RAPGEF4, RASL11A, RBMX, RBX1, RCN1, RHEB, RHOA, RHOC, RHOT1, RHOT2, RIF1, RIMS1,
RINT1, RMDN1, RMND1, RPLP2, RPN1, RPN2, RPS10, RPS6KA5, RRAS2, RSF1, RSU1, RTN3, RTN4, RUVBL2, S100A10, S100A11, S100A2, S100A4, SACM1L, SAR1A, SCAMP1, SCAMP2, SCAMP3, SCARB2, SCFD1,
SCFD2, SCP2, SDF4, SEC22B, SEC23A, SEC31A, SEC61A1, SEC61B, SEL1L, SEPTIN10, SEPTIN11, SEPTIN14, SEPTIN2, SEPTIN7, SEPTIN8, SEPTIN9, SERBP1, SERPINB12, SERPINH1, SFN, SFT2D3, SFXN1, SGK3, SHB, SHMT2,
SIGMAR1, SKP1, SLC25A12, SLC25A13, SLC25A33, SLC25A6, SLC2A1, SLC30A9, SLC3A2, SMAD2, SMAD4, SMC1A, SMC2, SMC3, SMC4, SNAP23, SNF8, SNPH, SNX1, SNX12, SNX13, SNX14, SNX2, SNX3, SNX4,
SNX5, SOD2, SPECC1L, SPTBN1, SQOR, SRSF1, SRSF6, SSBP1, STAG1, STAM, STAMBPL1, STARD10, STARD5, STAT1, STAT3, STEAP3, STIP1, STOML2, STRAP, STRN, STRN3, STX12, STX16, STX17, STX18,
STX3, STX4, STX5, STXBP2, STXBP3, SUMF2, SUMO1, SUMO2, SUPT4H1, SWAP70, SYK, SYNCRIP, SYNE2, SYNJ2BP, TACSTD2, TAGLN2, TAP1, TAP2, TBC1D4, TCP1, TEC, TERF1, TERF2, TERF2IP, TFRC,
TGM1, TIMM9, TINF2, TJP1, TJP2, TKT, TLN1, TLN2, TM9SF1, TMED10, TMX1, TNFAIP8, TNFRSF21, TOM1, TOR1A, TOR1B, TP53BP2, TPI1, TPM1, TPM3, TPM4, TPX2, TRAP1, TRAPPC3, TRAPPC4,
TRIM24, TRIM28, TRRAP, TUBB, TUBGCP3, TXLNA, TXLNG, TXNDC12, TXNDC5, UBA1, UBC, UCHL3, UHRF1, ULK3, UNC93B1, UQCRC1, UQCRC2, URGCP, USE1, USH1C, USP8, USP9X, VAC14, VAMP3, VAMP7,
VAMP8, VAPA, VAPB, VASP, VAT1, VAV2, VCP, VDAC1, VDAC2, VDAC3, VIM, VIPAS39, VPS16, VPS18, VPS25, VPS26A, VPS28, VPS29, VPS33A, VPS33B, VPS35, VPS36, VPS37B, VPS4A, VPS4B,
VPS51, VTA1, VTI1A, WASF2, WASHC2A, WASL, XPO4, XPO7, XPOT, YWHAB, YWHAE, YWHAG, YWHAZ, ZFPL1, ZFYVE1, ZW10, ZWILCH, ZWINT

Set: ANXA5
annexin A5. The protein encoded by this gene belongs to the annexin family of calcium-dependent phospholipid binding proteins some of which have been implicated in membrane-related events along exocytotic and endocytotic pathways. Annexin 5 is a phospholipase A2 and protein kinase C inhibitory protein with calcium channel activity and a potential role in cellular signal transduction, inflammation, growth and differentiation. Annexin 5 has also been described as placental anticoagulant protein I, vascular anticoagulant-alpha, endonexin II, lipocortin V, placental protein 4 and anchorin CII. The gene spans 29 kb containing 13 exons, and encodes a single transcript of approximately 1.6 kb and a protein product with a molecular weight of about 35 kDa. [provided by RefSeq, Jul 2008] (NCBI Entrez Gene Database, 308)
Link: http://www.ncbi.nlm.nih.gov/gene/308
